CMG complex
Dictyostelium discoideum, Gene Ontology annotations

A protein complex that contains the GINS complex, Cdc45p, and the heterohexameric MCM complex, and that is involved in unwinding DNA during replication.

Identifier: GO:0071162
Synonyms: unwindosome
Parent terms: is a DNA replication preinitiation complex; part of nuclear chromosome
Aspect: cellular component
Evidence codes: IBA biological aspect of ancestor

Genes annotated directly (1):
- gins1 (GINS complex subunit 1): part of, IBA
